Compounds and their targets, Probes & Drugs
Organism: Homo sapiens

PD234725: JAK3 (covalent; biochemical pActivity 8.77)
PD234715: JAK3 (covalent; biochemical pActivity 8.8)
PD169521: JAK3 (covalent; biochemical pActivity 8.82)
PD224404: JAK3 (covalent; biochemical pActivity 9.05)
JAK-IN-23: JAK3 (inhibitor; biochemical pActivity 7.34); JAK1 (inhibitor; biochemical pActivity 8.05); JAK2 (inhibitor; biochemical pActivity 7.82)
poseltinib: JAK3 (inhibitor; biochemical pActivity 7.3; cellular pActivity 7.84); BTK (inhibitor; biochemical pActivity 7.3; drug target); CD69 (biochemical pActivity 6.01)
lepzacitinib: JAK3 (inhibitor; biochemical pActivity 8.0); JAK1 (inhibitor; biochemical pActivity 8.0)
JAK3i: JAK3 (inhibitor; biochemical pActivity 9.37; cellular pActivity 8.43)
PD193461: JAK3 (inhibitor; covalent; biochemical pActivity 9.7)
R-348: JAK3 (inhibitor; drug target)
PD178432: JHE (biochemical pActivity 6.83); CES2C (biochemical pActivity 6.35); CES2 (biochemical pActivity 7.33)
JMJD6 inhibitor WL12: JMJD6 (biochemical pActivity 6.66; cellular pActivity 5.3)
NSC84094: JMJD7 (biochemical pActivity 4.5); BOTA (biochemical pActivity 5.81)
JMJD7-IN-1: JMJD7 (biochemical pActivity 5.42)
SB1-F-22: JOSD1 (biochemical pActivity 5.87); UCHL1 (biochemical pActivity 6.34)
PD019310: JUN (biochemical pActivity 4.93); NFKB1 (biochemical pActivity 5.38); NFE2L2 (cellular pActivity 5.48)
GLAUCARUBINONE: JUN (biochemical pActivity 5.83; cellular pActivity 7.14)
DCB-3503: JUN (cellular pActivity 5.97)
Pergularinine: JUN (cellular pActivity 6.96)
[(R)-(+)-deoxytylophorinidine: JUN (cellular pActivity 7.17)
TYLOPHORINIDINE: JUN (cellular pActivity 7.19)
Dehydroabietinol: KARS1 (biochemical pActivity 7.33)
Butyrolactone 3: KAT2A (biochemical pActivity 4.0)
MB-3: KAT2A (biochemical pActivity 4.0)
WAY-603657: KAT2A (biochemical pActivity 4.63); KAT2B (biochemical pActivity 5.34)
L-Moses: KAT2B (antagonist); KAT2A (antagonist)
NSC 694623: KAT2B (biochemical pActivity 4.8)
ETHANE: KAT2B (biochemical pActivity 4.8); BRD4 (biochemical pActivity 4.8)
PD241493: KAT2B (biochemical pActivity 5.2); BRD4 (biochemical pActivity 4.7)
NSC 694621: KAT2B (biochemical pActivity 5.24)
PD195564: KAT2B (biochemical pActivity 5.27); IDO1 (biochemical pActivity 5.14); AURKA (inhibitor; covalent)
PCAF-IN-2: KAT2B (biochemical pActivity 5.28)
CCT077791: KAT2B (biochemical pActivity 5.66)
Epicept NP-1: KAT2B (biochemical pActivity 5.8; cellular pActivity 5.8); TAT (cellular pActivity 5.0)
PD243581: KAT2B (biochemical pActivity 6.48)
L-Moses: KAT2B (biochemical pActivity 7.11); KAT2A (biochemical pActivity 6.66)
LTK-14: KAT2B (inhibitor; biochemical pActivity 5.22); EP300 (biochemical pActivity 5.3)
GARCINOL: KAT2B (inhibitor; biochemical pActivity 5.3); EP300 (inhibitor; biochemical pActivity 5.15)
N-(3-AMINOPROPYL)-2-NITROBENZENAMINE: KAT2B (inhibitor; biochemical pActivity 8.29; cellular pActivity 5.3)
NU9056: KAT5 (biochemical pActivity 5.7); EP300 (cellular pActivity 4.24); KAT2B (cellular pActivity 4.46)
